Organism: Homo sapiens
Source: CellMarker 2.0
Tissue: Brain
Condition: normal

Marker genes (1):
- KLRB1 (killer cell lectin like receptor B1): reported as CD161; experiment (PMID 33592174)

Cell type: Mucosa-associated invariant T (MAIT) cell, Brain
Cell Ontology: CL:0000940
Papers: Inhibitory CD161 receptor identified in glioma-infiltrating T cells by single-cell analysis. Cell 2021 (PMID 33592174)
